Cation channel sperm-associated protein 2 (CatSper2)
Therapeutic Target Database, literature-reported target

Gene: CATSPER2
Synonyms: CatSper2
Function: Voltage-gated calcium channel that plays a central role in calcium-dependent physiological responses essential for successful fertilization, such as sperm hyperactivation, acrosome reaction and chemotaxis towards the oocyte.

Drugs by highest clinical status
Investigative: NNC55-0396 (blocker (channel blocker)); PGF1alpha (activator)
